Organism: Rattus norvegicus
Source: MSigDB C2, Enrichment Map gene sets
Note: members projected from human orthologs

Genes (9):
- Prkar2a (protein kinase cAMP-dependent type II regulatory subunit alpha)
- Nherf1 (NHERF family PDZ scaffold protein 1)
- Prkar1b (protein kinase cAMP-dependent type I regulatory subunit beta)
- Adrb2 (adrenoceptor beta 2)
- Prkacb (protein kinase cAMP-activated catalytic subunit beta)
- Prkar2b (protein kinase cAMP-dependent type II regulatory subunit beta)
- Cftr (CF transmembrane conductance regulator)
- Ezr (ezrin)
- Adcy1 (adenylate cyclase 1)

Pathway: BIOCARTA_CFTR_PATHWAY
